Gene set: ing5
Organism: Homo sapiens
Source: Harmonizome dataset GeneRIF Biological Term Annotations
Set type: biological term
Association: gene-biological term associations from literature-supported statements describing functions of genes
Measurement: association by literature curation
inhibitor of growth family, member 5. The protein encoded by this gene is similar to ING1, a tumor suppressor protein that can interact with TP53, inhibit cell growth, and induce apoptosis. This protein contains a PHD-finger, which is a common motif in proteins involved in chromatin remodeling. This protein can bind TP53 and EP300/p300, a component of the histone acetyl transferase complex, suggesting its involvement in TP53-dependent regulatory pathway. [provided by RefSeq, Jul 2008] (NCBI Entrez Gene Database, 84289)

Genes (6):
INCA1 ING4 ING5 KAT5 MIR196A1 TP53
